Compound: PD004619
Species: Homo sapiens
Database: Probes & Drugs

Targets (4):
- DFR1: biochemical pActivity 7.0
- DFRA: biochemical pActivity 5.65; cellular pActivity 6.05
- DHFR (dihydrofolate reductase): biochemical pActivity 5.89
- FOLA: biochemical pActivity 6.67
